Organism: Mus musculus
Source: Alliance of Genome Resources disease annotations
Evidence codes: IEA electronic annotation; TAS traceable author statement

Associated genes (1):
- Tpp1 (tripeptidyl peptidase I): implicated, TAS (Tpp1<m1J>); TAS (Tpp1<tm1Plob>) PMID:18343701; TAS (Tpp1<tm1Plob>) PMID:15483130; 1 more | implicated via orthology, IEA based on TPP1 (Hsa), tpp1 (Dre)

Disease: neuronal ceroid lipofuscinosis 2
A neuronal ceroid lipofuscinosis that is characterized by 'curvilinear' profile lipopigment pattern and has material basis in homozygous or compound heterozygous mutation in the TPP1 gene on chromosome 11p15.
Identifier: DOID:0110726
Synonyms: CLN2; Jansky-Bielschowsky disease; neuronal ceroid lipofuscinosis 2 variable age at onset; neuronal ceroid lipofuscinosis type 2
Parent terms: is a autosomal recessive disease; is a neuronal ceroid lipofuscinosis
